PMC4060771-170289.f1.pdf-326-ZNF148 ZNF148
Homo sapiens, Enrichr library Rummagene transcription factors

Study: PMC4060771
Set type: gene sets mined from supplementary tables of open-access papers
Resource: https://rummagene.com/

Genes (48):
ECHDC1, TTLL7, PPP2R1B, CLEC1A, MTURN, ATP8B2, EPHB4, POGLUT2, GRAMD2B, LPXN, RCAN3, DOCK4, HSBP1, SLC35B4, SYNCRIP, AFF4, STK24, SMIM8, STX3, ZMAT3, TAGLN2, PAG1, CHST11, MRS2, SP3,
UGGT1, CDC50A, KIAA0040, CACHD1, EARS2, NMD3, MAEA, FBXO7, MAPRE1, GPNMB, CERK, CXADR, CCDC50, SF3A1, NRP1, DCP2, DNAJC18, TIMM17A, GDF15, ELAPOR1, CMTM4, ANKRD29, RMND5A
